proteasome regulatory particle
Homo sapiens, Harmonizome dataset COMPARTMENTS Text-mining Protein Localization Evidence Scores

A multisubunit complex, which caps one or both ends of the proteasome core complex. This complex recognizes and unfolds ubiquitinated proteins, and translocates them to the proteasome core complex. (Gene Ontology, GO_0005838)

Set type: cellular component
Association: protein-cellular component associations from automated text-mining of biomedical literature
Measurement: association by text-mining

Genes (959):
ESR1, CREM, ABCB1, GRM5, INS, TGFB1, TNF, PGR, ESR2, AKT1, CHRNA4, IL1B, AR, TNFSF13B, CREB1, LEP, GRM4, GRM2, MBTPS1, TP53, IGF1, POMC, NOS3, TAC1, BDNF,
IL6, TNFRSF13C, NR3C1, S1PR1, CRH, CD4, JUN, GABBR1, IKBKG, PPARG, PSMD9, PTH, GHRL, FOS, POLM, REN, PTGS2, GRM7, CALM3, CALM2, CALM1, NPR1, NOTCH1, GUCY2C, CITED2,
RALA, GNRH1, TNFRSF13B, ADM, NPY, GAL, ACHE, PRL, NPS, CASR, CNR1, TLR4, CASP3, DNAH8, EDN1, VIP, GCG, KNG1, CCK, ACE, BMPER, CYP2D7, STAT3, CYP2D6, PEBP1,
IL2, IGFBP3, MTOR, CALCA, CCND1, NPPA, ATF1, SST, GRM1, SIRT1, TRH, AHR, LFNG, CD40, VEGFA, LYNX1, ROMO1, FGF2, SULT2A1, VDR, CCL2, SOD2, MMP9, SLC6A4, TGFB2,
TYMS, TNFRSF1A, EGFR, CDH3, TAAR1, DRD2, SRC, NGF, FST, ADORA1, FOXP3, NTS, IGFBP1, ADCY2, APOE, ABCC1, AVP, TNFSF13, CD40LG, IL1A, ALPL, ABCG2, ALPG, ALPP, IL10,
PPIG, SFRP1, PTHLH, NOS2, DECR1, PTEN, NFATC1, CYP3A4, LEPR, CRP, STAT1, TLR2, ADA, PLG, DBI, NCLN, HES7, GRM8, MGAM, ABCC3, COMT, HTR3A, HTR1A, SMAD2, INSR,
HIF1A, FN1, HMOX1, NR1H4, SMAD3, BCHE, CYP1A1, ALB, BAX, FGF1, AADAT, P2RX4, MAPK8, GRIN2B, MMP2, CSF2, CDKN1A, PARP1, PDYN, VWF, HSP90AA1, TRPV1, DAO, ICAM1, ERBB2,
DYNLL1, ARID5B, PAAF1, NFKBIA, CFTR, APOA5, CAT, CXCL8, GSTA2, GSTA1, IRS1, CRHBP, GSTA3, IDO1, MIF, PELP1, GSTA4, BGLAP, KCNIP3, IFNB1, RYR1, C5AR1, CETP, MIR96, PLN,
TCERG1L, GLP1R, MME, TNFSF10, SLC1A2, CDK4, DPYD, PTK7, GSK3B, SHBG, DLK2, ABCA1, OCIAD2, CD86, CCN2, WWTR1, THUMPD1, ADK, WIF1, EDNRA, RAC3, CDK2, RAC1, NR3C2, GUCY2D,
S1PR3, EGR1, CDH1, RUNX2, SOST, DKK1, SERPINE1, PCNA, TGFB3, SFRP4, NOS1, PTPN11, ACP4, GHSR, PRKN, KCNN3, RB1, WNT3A, PLAU, TIMP1, CYP27B1, PPARA, PTPN1, MAPK3, GPX1,
ADO, SRR, CYP1A2, PAEP, IL4, LGALS1, NPPC, CSN1S1, PRLR, MIR221, CASP8, SLC35A2, FOXO1, CD79A, JAK2, CTLA4, S1PR5, GRIN2A, MECP2, LCN2, RSPO1, GPX4, BMP2, P2RX7, CCL5,
HMOX2, SCN8A, GPX5, AGTRAP, MPO, RIPK1, BCL2L1, HSF1, BAMBI, VCAM1, GPRC6A, FEV, TNFRSF17, MSTN, ADCYAP1, DRD5, KLK3, UGT1A8, SCN3A, DNAAF10, CYP2C19, GRB14, SOCS3, CAV1, ATM,
HRG, IL18, EDN3, MYD88, IGLJ3, TRAF6, AKT2, ARL6IP5, PON1, MAPK14, EIF4EBP1, CD44, SPHK2, F3, AICDA, PSMD3, ITGAM, RPAP3, XIAP, CD80, TNFRSF11B, GALR3, TRAF3, GPER1, MDM2,
APP, ANGPT2, SCARB1, GRIA2, IFNA1, NR2C2, NUCB2, STS, THBS1, HAMP, TEAD1, THBD, OPRM1, CREBBP, RGS4, NGFR, GALR1, SLTM, BMP4, CHAT, FKBP5, GJA1, HSPA4, PRLH, INPP4B,
PPM1D, TNFRSF1B, ERBB3, HRAS, KLF10, IL16, CYP1B1, CHRD, LDLR, PTPN12, GALR2, SPHK1, BRCA1, NCAM1, FGF8, ADRM1, RAVER2, CRHR1, CYP2C9, P2RX2, FXYD1, TAP1, DNMT1, JUND, PLAT,
FGFR1, LGALS4, KCNMA1, MMP1, PLA2G1B, TIMP2, PDE4A, CCKBR, HDAC1, CD276, KCNIP1, TLR3, BMP7, RPS6KB1, UGT1A10, TRIM8, PYGM, RBMS1, UGT1A1, PGF, LPA, LCE1E, ZNF593, SERPINC1, IL21,
DPP10, MOG, B3GAT2, NPR3, CCKAR, HDAC9, KCNQ1, NRG1, MTNAP1, SCN10A, AKR1B1, DAOA, CCL4, VIPR2, HLA-C, UGT1A3, C5AR2, TACR1, IL1RN, CD69, CXCL12, TPH1, NCOA1, PSMD4, VWCE,
KSR1, PYGB, PTPRD, PYGL, VSTM2L, EIF4E, LIMCH1, TAS2R9, CCDC47, SAMD14, NXNL2, PALD1, PSMD14, ELANE, LNX2, PDCD4, PPY, ABCG1, TXN, CORT, HCN2, CYP2J2, ANXA1, CCR5, DRG2,
BIRC5, TNFSF15, RGS2, CDKN1B, UGT1A5, CCL3, VWC2, RLN3, PTPN3, EDF1, GHRH, KCNQ2, TSPO, FASLG, GDNF, STIM1, GRIA1, STAP2, PYY, VNN2, RBM14, SELP, SCN5A, MECOM, CD38,
ZBED3, SELE, PTPA, HLA-DOB, GET4, MMP14, LPL, RBM10, C19orf48P, SHH, RGS7BP, ADORA2A, DNMT3B, NWD1, GAST, RELA, LRP5, GRK2, PDCD1LG2, IRF4, ZHX2, MAPT, KCNE1, IGF1R, AGRP,
ESAM, FLT3, IFNGR1, SH3BGRL3, FGFR2, MS4A3, LGALS12, STAR, HLA-G, HSPB7, PTGES, IGFBP5, TLR9, UCHL5, ENTPD2, SPP1, PIAS3, CLDN4, IGFBP2, REST, CD34, SREBF1, HTR2B, PSMD1, MAP3K5,
AIF1, PER2, CD19, GPR55, PSME4, C1QL4, NENF, TYRO3, SPARC, SMAD4, GADD45A, KCNC1, GATA3, TRAF3IP3, DNTT, IKZF2, DCN, TH, HDAC6, MESP2, LATS2, LGALS9, IGFBP4, MC4R, HCRT,
GRP, AANAT, TDO2, PTGER4, GPSM1, E2F2, HIF1AN, HLA-DOA, LRP6, LTBP1, MAOB, SRD5A2, ATF3, WNK4, DLL1, KAT5, PTGDS, STC1, EIF2AK3, VENTX, INPP5F, HLA-B, CSN3, CDK5, TRPM4,
BCL2L11, ATIC, UGT1A4, NFAT5, DDC, BABAM2, TRAF7, N4BP3, SUSD6, SYK, PTCH1, PFKM, UGT1A9, RET, LCE1D, ZC3H12A, LYZ, ATF2, PYDC1, CCN1, DDIT4L, BRAP, ABCC2, DRD4, HDC,
CXCL10, FSHR, SMN1, POLR1H, OXTR, IKBKB, ANXA5, USP45, ISX, HLA-DMA, HMGB1, INHA, PDC, CD70, ZFP36L2, ANGPTL3, NT5E, TSLIG1, HNF4A, MIR146A, RITA1, SH3BGR, CHRNA7, IRAK1, MYLK,
TNP1, GCNT3, FGF21, ZNF692, KDM3A, SLC1A1, WNT7A, SLCO1B3, SDC3, CNOT2, CYP7A1, NCOA6, NR4A1, S100A1, ADAM9, CYP17A1, C3AR1, TRPV6, PRM1, NRIP1, GOT2, SLURP1, TMEM64, NPFF, LRP1B,
LRIT3, SH2D4A, PAPPA, NCS1, PTGR1, SMAD7, TXNIP, RTN3, TRPA1, MMP3, PPP2R2D, PPIL2, ABCC4, AEBP1, GIP, PFKFB3, F2R, TF, KCNA5, PVALB, CYP2B6, MAFF, PRNP, IL13, RBCK1,
WDR55, JAKMIP2, ALOX5, CDC42, PRKCA, IL3, TNFSF11, WNT11, HSD17B1P1, SMYD4, HSD17B1, DHCR24, XAF1, ARHGAP39, UGT1A7, MYC, TBX21, PCP2, CLU, SDC1, TLR7, LTA, OSCAR, PFKFB2, MYOD1,
CYP24A1, CD36, RHBDD3, NMU, MIR21, SMN2, RXFP3, WNK1, FLT1, MAOA, GLIS3, S100A14, BSG, RNF182, IFIT3, AREG, NCSTN, HEATR6, YPEL3, SCARB2, MOAP1, AKR1C3, LGALS3, DRAM1, MMP8,
DLK1, KCNA4, FOXP2, TNP2, BECN1, RNF186, RGL3, BAG1, IGF2, FGF18, RBM6, PDGFRB, DAXX, NOG, AGER, KHDRBS1, SLC6A1, DGKA, SMYD5, BTG2, CACNB2, GAD2, STAT6, H2AC20, H2AC18,
H2AC19, MBP, GRB2, CUX1, RFNG, S1PR4, YME1L1, HSPD1, CLCF1, NCOR1, G6PD, FAAH, LYPD6, RBP4, TRIM14, PRKD1, LGR5, FGFBP1, MITF, FRZB, STAT4, TERT, KIDINS220, GSTP1, ELAVL1,
SAMD4A, GSN, LY6H, PHF1, PNOC, CASP9, GAPDH, AGTR1, CXCL2, CDA, GLI1, CALB1, IFNA2, KLHL1, SIM2, FXYD6, TRPV3, TAT, ZFAND2A, PLEK, SULT1E1, FHL2, UPP1, VEGFC, NRP1,
RGS6, SRI, LTF, PLCL2, MVP, SARM1, GRIN2D, LSP1, CDK14, CCR2, TXNDC9, GSG1L, GUCA1B, TBC1D9B, MAPK1, CFAP251, TIGIT, APOB, PIK3CA, VNN1, HBA2, PIRT, ZFAND6, FASN, IL15,
PTGS1, GZMM, ACVR1B, EPO, CD1D, CILP, HHLA1, IRF3, ITGA2, RANBP10, CCND3, MAP3K20, NCOA2, THBS2, HNF1A, CARD17P, CHKB, SPRY4, GSTT4, PLA2G10, BCL2, NOD1, RAPGEF3, PTBP1, GSTT1,
ADAMTS2, GAD1, NEDD9, SDC2, CHD6, ROM1, HRH2, PSMC6, REL, TFF1, AGT, GSTM1, SP1, WNT5A, ARHGAP5, UNCX, RETN, UTS2, CAMP, BGN, PTGIS, MRPS7, IL7, EDNRB, CCR3,
IFI16, PSEN1, IL7R, SMPDL3B, ESM1, FMR1, CYP19A1, GRN, AK6, HPR, RASL11A, CRX, DUSP12, SLC1A3, BLVRA, MTHFR, CLCA4, SFTPD, BACE1, NKX6-2, LTBP3, AOC3, MIR223, DEXI, ZDHHC13,
KMO, UBD, GOT1, WT1, H3-7, HPSE, CFLAR, COL18A1, GPR3, CLCA1, RPS27L, TRPC6, GSC2, H3-3B, H3-3A, PARK7, FOXQ1, MLN, NOB1, PROC, SOX9, PKM, CCL20, CHEK1, HJV,
MAF, MEFV, MAP2K4, USP14, TOP1, ENPP1, CAPN7, CHKA, CCNB1, CYP2E1, ZBTB17, TPH2, ORAI1, PDE5A, LTBP2, DDIT4, NPSR1, SMARCA2, NOSIP, COPS8, ESRRG, REPS2, ACE2, CLCA2, DKK3,
PTGIR, NR0B2, HOXA10, LGALS8, AOC2, SCD, PNRC1, BMPR2, FBXO10
